PMC4878148 F1
Homo sapiens, Enrichr library PFOCR Pathways 2023

Study: PMC4878148
Set type: genes read from a pathway figure of a published paper
Resource: https://pfocr.wikipathways.org/

Genes (11):
EGFR, ERBB2, NRAS, MAP2K1, PTEN, BRAF, PIK3CA, MET, IRS2, MMUT, PDGFRA
